# AP-2 adaptor complex (GO:0030122)

Organism: Caenorhabditis elegans
Source: WormEnrichr library Coexpression Predicted GO Cellular Component 2018
Set type: genes predicted for the term from their co-expression with genes already linked to it

Genes (130):
- abi-1 (SH3 domain-containing protein)
- acly-2 (ATP-citrate synthase)
- acs-4 (long-chain-fatty-acid--CoA ligase)
- aka-1 (FYVE-type domain-containing protein)
- atl-1 (Serine/threonine-protein kinase ATR;non-specific serine/threonine protein kinase)
- C53H9.2 (Large subunit GTPase 1 homolog)
- car-1 (Protein LSM14 homolog car-1)
- catp-6 (Cation-transporting ATPase 13A3;Cation-transporting P-type ATPase N-terminal domain-containing protein;putative cation-transporting ATPase catp-6)
- cdc-48.1 (Transitional endoplasmic reticulum ATPase homolog 1)
- ced-3 (Cell death protein 3 subunit p17)
- cgh-1 (ATP-dependent RNA helicase cgh-1)
- chc-1 (putative clathrin heavy chain 1)
- cin-4 (DNA topoisomerase-like protein cin-4)
- clk-2 (Telomere length regulation protein clk-2)
- cpar-1 (Histone H3-like centromeric protein cpar-1)
- csr-1 (Piwi domain-containing protein)
- cul-3 (Cullin family profile domain-containing protein;Cullin neddylation domain-containing protein;Cullin-3)
- cye-1 (G1/S-specific cyclin-E)
- cyld-1 (ubiquitinyl hydrolase 1)
- daf-2 (Insulin-like receptor subunit beta;Protein kinase domain-containing protein;receptor protein-tyrosine kinase)
- dcaf-1 (DDB1- and CUL4-associated factor homolog 1)
- deps-1 (P-granule-associated protein deps-1)
- dgtr-1 (Acyltransferase)
- dkf-2 (Serine/threonine-protein kinase dkf-2)
- dna-2 (DNA replication ATP-dependent helicase/nuclease DNA2)
- dro-1 (Protein Dr1)
- dyn-1 (Dynamin)
- efa-6 (Exchange factor for Arf-6)
- egg-4 (Inactive protein-tyrosine phosphatase egg-4)
- egg-5 (Inactive protein-tyrosine phosphatase egg-5)
- egl-4 (cGMP-dependent protein kinase;cGMP-dependent protein kinase egl-4)
- F22G12.4 (ANK_REP_REGION domain-containing protein;FYVE-type domain-containing protein)
- F25G6.9 (Signal recognition particle 14 kDa protein)
- F26F2.7 (Protein TAPT1 homolog)
- F44E7.4 (Insulin-degrading enzyme)
- F46F11.1 (Inositol hexakisphosphate and diphosphoinositol-pentakisphosphate kinase)
- fln-1 (Calponin-homology (CH) domain-containing protein;FiLamiN (actin binding protein) homolog)
- gei-17 (E3 SUMO-protein ligase gei-17)
- gla-3 (C3H1-type domain-containing protein)
- gld-1 (Female germline-specific tumor suppressor gld-1)
- gld-4 (Poly(A) RNA polymerase gld-4)
- glh-2 (ATP-dependent RNA helicase glh-2)
- glp-1 (glp-1/Notch intracellular domain)
- gnrr-4 (G-protein coupled receptors family 1 profile domain-containing protein)
- gtbp-1 (Ras GTPase-activating protein-binding protein gtbp-1)
- him-6 (RecQ-like DNA helicase blm-1)
- hpo-11 (Protein kinase domain-containing protein)
- hrde-1 (Argonaute protein hrde-1)
- hsp-1 (Heat shock protein hsp-1)
- hsp-90 (Heat shock protein 90)
- hxk-1 (Phosphotransferase)
- ima-2 (Importin subunit alpha-2)
- inpp-5K (Inositol polyphosphate 5-phosphatase)
- itsn-1 (Intersectin-1;SH3 domain-containing protein)
- K04C1.5 (non-specific serine/threonine protein kinase)
- kca-1 (Kinesin Cargo Adaptor)
- klp-18 (Kinesin motor domain-containing protein)
- larp-1 (La-related protein 1)
- let-765 (Protein strawberry notch homolog)
- letm-1 (Mitochondrial proton/calcium exchanger protein)
- lin-23 (F-box domain-containing protein;F-box/WD repeat-containing protein lin-23)
- lin-41 (Protein lin-41)
- lip-1 (Dual specificity protein phosphatase lip-1)
- lst-4 (PX domain-containing protein;Sorting nexin lst-4)
- luc-7L3 (Luc7-like protein 3)
- marc-6 (RING-type E3 ubiquitin transferase)
- mars-1 (Methionine--tRNA ligase, cytoplasmic;tRNA-binding domain-containing protein)
- met-2 (Histone-lysine N-methyltransferase met-2)
- mex-1 (C3H1-type domain-containing protein)
- mre-11 (Double-strand break repair protein mre-11)
- mrp-4 (Multidrug resistance-associated protein 1)
- nfx-1 (Transcriptional repressor NF-X1 homolog)
- nhl-2 (B box-type domain-containing protein)
- nmy-2 (Myosin-11)
- npp-9 (Nuclear Pore complex Protein)
- nprt-1 (Nicotinate phosphoribosyltransferase)
- obr-4 (Oxysterol-binding protein)
- ocrl-1 (Rho-GAP domain-containing protein)
- ogdh-1 (2-oxoglutarate dehydrogenase, mitochondrial;oxoglutarate dehydrogenase (succinyl-transferring))
- oma-2 (CCCH-type zinc finger protein oma-2)
- osm-3 (Osmotic avoidance abnormal protein 3)
- pad-1 (Protein pad-1)
- par-4 (Serine/threonine-protein kinase par-4)
- parp-1 (Poly)
- phka-1 (Phosphorylase b kinase regulatory subunit;putative phosphorylase b kinase regulatory subunit alpha)
- pitr-1 (Phosphate transporter)
- ppfr-4 (Serine/threonine-protein phosphatase 4 regulatory subunit ppfr-4)
- ppw-1 (Piwi domain-containing protein)
- prg-1 (Piwi-like protein 1)
- psme-4 (Proteasome activator complex subunit 4)
- ptc-1 (Protein patched homolog 1;SSD domain-containing protein)
- puf-5 (Pumilio domain-containing protein 5)
- puf-8 (PUM-HD domain-containing protein)
- R05D3.12 (DNA topoisomerase 2;Putative DNA topoisomerase 2, mitochondrial)
- rabx-5 (Rab5 GDP/GTP exchange factor)
- rde-1 (Piwi domain-containing protein)
- rde-12 (DEAD-box ATP-dependent RNA helicase rde-12)
- rme-2 (EGF-like domain-containing protein)
- rme-8 (J domain-containing protein)
- rnp-8 (RRM domain-containing protein)
- rpn-2 (26S proteasome non-ATPase regulatory subunit 1)
- rrf-3 (RNA-directed RNA polymerase)
- rtel-1 (Regulator of telomere elongation helicase 1 homolog)
- sart-3 (Spliceosome associated factor 3, U4/U6 recycling protein)
- sel-5 (Serine/threonine-protein kinase sel-5)
- sep-1 (Separin homolog sep-1)
- skn-1 (BZIP domain-containing protein;Protein skinhead-1)
- smc-6 (Structural maintenance of chromosomes protein 6 homolog smc-6)
- sqv-4 (UDP-glucose 6-dehydrogenase)
- T05H10.1 (Ubiquitin carboxyl-terminal hydrolase 47)
- taf-6.2 (TAF6 C-terminal HEAT repeat domain-containing protein)
- tbc-8 (Rab GTPase-activating protein tbc-8)
- tdc-1 (Tyrosine decarboxylase)
- trpp-8 (Trafficking protein particle complex subunit 8)
- uba-1 (E1 ubiquitin-activating enzyme)
- ubxn-3 (UBX domain-containing protein 3)
- unc-16 (JNK-interacting protein)
- unc-26 (Synaptojanin)
- vha-7 (V-type proton ATPase 116 kDa subunit a 4)
- vit-2 (Vitellogenin-2)
- vps-35 (Vacuolar protein sorting-associated protein 35)
- wago-1 (Argonaute protein wago-1)
- wdr-5.3 (WD repeat-containing protein wdr-5.3)
- wrn-1 (ATP-dependent helicase wrn-1)
- Y54E2A.4 (Activating signal cointegrator 1 complex subunit 3;SEC63 domain-containing protein)
- ZC266.1 (G-protein coupled receptors family 1 profile domain-containing protein)
- zim-3 (C2H2-type domain-containing protein)
- zyg-11 (Early embryogenesis protein zyg-11)
- zyg-8 (Serine/threonine-protein kinase zyg-8)
- zyg-9 (Zygote defective protein 9)
